# hsa-miR-4462

Organism: Homo sapiens
Source: Harmonizome dataset TargetScan Predicted Nonconserved microRNA Targets
Set type: microRNA
Association: target gene-microRNA associations predicted using nonconserved miRNA seed sequences
Measurement: association by computational motif search

Genes (109):
DNAJC5B SPATA6 ZNF597 DIP2B KANK1 AIDA CCT2 HABP4 CFAP74 BBOF1 MAGI1 SMAD9 HDAC4 NDP ATP2A1 PLEKHM1 JRK CCNJL SYT6 IRS1 MYO18A NECAP2 TPSD1 ECE2 RHEB
TCF3 SMAD4 LY6E CLN8 BOD1 RNASEK RAP1GAP DTX1 ANKRD13A HID1 CDC25A DDX11 RANBP9 WNT4 DLG5 BCL11B EPB41L4A PDK4 EXOG KCND1 TMEM94 MAPK9 FAM110A RIMS4 RBM41
CCDC127 PACS1 OSBPL5 SERPINB4 SHISAL1 ACAP3 PRKAG2 CTDSP1 MPPED1 PNMA5 ZBTB40 TELO2 C1QTNF1 PGP TAGAP BMP8B MTMR12 GPM6A TSPYL5 VPS37A POMT1 OR2H1 ARNT2 SLC45A4 DERL3
PARL TAF1 TLR7 GABRB2 VPS13D FOXO3 DENND1A PDCD2 TRIM37 GATA4 ADD2 GBE1 SSTR5 HIPK3 PRH2 MAPRE1 CCDC174 CSDC2 AHCYL1 DBNL ADAR RAD23A GPAT4 GPR108 LRCH4
RNF24 BRD9 ULBP2 ATP5IF1 MAPKAP1 CACNB2 DUSP28 FSCN2 RAB11FIP3

Link: http://www.targetscan.org/cgi-bin/targetscan/vert_70/targetscan.cgi?mirg=hsa-miR-4462
